Organism: Rattus norvegicus
Source: Gene Ontology annotations
Aspect: biological process
Evidence codes: IBA biological aspect of ancestor; IDA direct assay; IEA electronic annotation; IEP expression pattern; IMP mutant phenotype; ISO sequence orthology; ISS sequence or structural similarity

Genes annotated directly (75):
- Acap2 (ArfGAP with coiled-coil, ankyrin repeat and PH domains 2): involved in, IDA PMID:23572513
- Akt1 (AKT serine/threonine kinase 1): involved in, IDA PMID:20605787; IEP PMID:9492284; ISO
- Apc (APC regulator of WNT signaling pathway): involved in, IEP PMID:22399805
- App (amyloid beta precursor protein): involved in, IEP PMID:10821917
- Arf6 (ARF GTPase 6): involved in, IDA PMID:26446845
- Arpc2 (actin related protein 2/3 complex, subunit 2): involved in, IEP PMID:10797548
- Arpc3 (actin related protein 2/3 complex, subunit 3): involved in, IEP PMID:10797548
- Bcl2l11 (Bcl2-like 11): involved in, IEP PMID:12388545
- Bdnf (brain-derived neurotrophic factor): involved in, IEP PMID:21958434
- Bptf (bromodomain PHD finger transcription factor): involved in, IEP PMID:11640947
- Braf (B-Raf proto-oncogene, serine/threonine kinase): involved in, IEP PMID:12138204
- Calca (calcitonin-related polypeptide alpha): acts upstream of or within, ISO | involved in, IEP PMID:21958434
- Cbl (Cbl proto-oncogene): involved in, IEP PMID:19546888
- Cdc5l (cell division cycle 5-like): involved in, IDA PMID:20629186
- Cib1 (calcium and integrin binding 1): involved in, ISS; ISO
- Creb1 (cAMP responsive element binding protein 1): involved in, IEP PMID:18193038
- Crk (CRK proto-oncogene, adaptor protein): involved in, IDA PMID:15128873
- Csnk1d (casein kinase 1, delta): involved in, IEP PMID:21698236
- Csnk1e (casein kinase 1, epsilon): involved in, IEP PMID:21698236
- Cstf2 (cleavage stimulation factor subunit 2): involved in, IEP PMID:23948079
- Dnmt1 (DNA methyltransferase 1): involved in, IEP PMID:10407183
- Dync1h1 (dynein cytoplasmic 1 heavy chain 1): involved in, IEP PMID:8922673
- Dync1i2 (dynein cytoplasmic 1 intermediate chain 2): involved in, IEP PMID:11536324
- Dync1li1 (dynein cytoplasmic 1 light intermediate chain 1): involved in, IDA PMID:11536324
- Dync1li2 (dynein, cytoplasmic 1 light intermediate chain 2): involved in, IDA PMID:11536324
- E2f1 (E2F transcription factor 1): involved in, IDA PMID:18367454
- Eef1a1 (eukaryotic translation elongation factor 1 alpha 1): involved in, IEP PMID:11907030
- Ehd1 (EH-domain containing 1): involved in, IDA PMID:23572513
- Elavl4 (ELAV like RNA binding protein 4): involved in, IEP PMID:12859688; IEP PMID:9514914
- Ep300 (EP300 lysine acetyltransferase): involved in, IEP PMID:20399742
- Fbxo43 (F-box protein 43): involved in, IEP PMID:19802389
- Fgfr1 (Fibroblast growth factor receptor 1): involved in, IEP PMID:9011767
- Foxo3 (forkhead box O3): involved in, IEP PMID:24183892
- Hes1 (hes family bHLH transcription factor 1): involved in, IMP PMID:9389649
- Hspa5 (heat shock protein family A (Hsp70) member 5): involved in, IEP PMID:10936191
- Id1 (inhibitor of DNA binding 1): involved in, IEP PMID:7623812
- Kat2a (lysine acetyltransferase 2A): involved in, IEP PMID:15496412
- Kidins220 (kinase D-interacting substrate 220): involved in, IDA PMID:17724123
- Kif1b (kinesin family member 1B): involved in, IEP PMID:24469107
- Kif5a (kinesin family member 5A): involved in, IEP PMID:8963445
- L1cam (L1 cell adhesion molecule): involved in, IEP PMID:3511068
- Lcn2 (lipocalin 2): involved in, IEP PMID:25412834
- Magi2 (membrane associated guanylate kinase, WW and PDZ domain containing 2): involved in, IDA PMID:17724123
- Micall1 (MICAL-like 1): involved in, IDA PMID:23572513
- Mir221 (microRNA 221): involved in, IEP PMID:19438724
- Mir222 (microRNA 222): involved in, IEP PMID:19438724
- Mos (MOS proto-oncogene, serine/threonine kinase): involved in, IEP PMID:19802389
- Myoc (myocilin): involved in, IEP PMID:17663725
- Nf1 (neurofibromin 1): involved in, IEP PMID:8892969
- Nrg1 (neuregulin 1): involved in, IEP PMID:26043693
- Ntrk1 (neurotrophic receptor tyrosine kinase 1): acts upstream of or within, ISO | involved in, IDA PMID:17724123; IDA PMID:26446845; IBA; IEA; 1 more
- Ntrk2 (neurotrophic receptor tyrosine kinase 2): involved in, IEP PMID:21958434
- Ntrk3 (neurotrophic receptor tyrosine kinase 3): involved in, IBA
- Nts (neurotensin): involved in, IEP PMID:7898306
- Optn (optineurin): involved in, IEP PMID:17663725
- Parp1 (poly (ADP-ribose) polymerase 1): involved in, IDA PMID:16093393
- Pten (phosphatase and tensin homolog): involved in, IEP PMID:10662831
- Ptpn1 (protein tyrosine phosphatase, non-receptor type 1): involved in, IMP PMID:18796006
- Rab35 (RAB35, member RAS oncogene family): involved in, IDA PMID:23572513
- Rap1a (RAP1A, member of RAS oncogene family): involved in, IDA PMID:17724123; IEP PMID:17822405
- Rapgef1 (Rap guanine nucleotide exchange factor 1): involved in, ISO
- Rapgef2 (Rap guanine nucleotide exchange factor 2): involved in, IDA PMID:17724123
- Rapgef4 (Rap guanine nucleotide exchange factor 4): involved in, IEP PMID:25126967
- Rpl8 (ribosomal protein L8): involved in, IEP PMID:11922865
- Rpl9 (ribosomal protein L9): involved in, IEP PMID:11922865
- Rps3 (ribosomal protein S3): involved in, IDA PMID:20605787
- Scnn1b (sodium channel epithelial 1 subunit beta): involved in, IEP PMID:16192303
- Scnn1g (sodium channel epithelial 1 subunit gamma): involved in, IEP PMID:16192303
- Serpine1 (serpin family E member 1): involved in, IEP PMID:21596853
- Snx27 (sorting nexin 27): involved in, IEP PMID:16076023
- Stmn2 (stathmin 2): involved in, ISS; ISO
- Stmn3 (stathmin 3): involved in, IEP PMID:16038898
- Tac1 (tachykinin, precursor 1): acts upstream of or within, ISO
- Trpv1 (transient receptor potential cation channel, subfamily V, member 1): involved in, IEP PMID:21958434
- Usp8 (ubiquitin specific peptidase 8): involved in, IDA PMID:25662281

Further genes annotated to more specific terms (22):
Sh3gl2, Coro1a, Tmem108, Ube3a, Eef2, Ngf, Pdpk1, Wasf1, Irs1, Eif4a3, Dlg1, Grip1, Cd2ap, Ntf4, Crnkl1, Nfkb1, Eef2k, Ntf3, Gria1, Gria2, Gad2, Shoc2

GO term: cellular response to nerve growth factor stimulus
A process that results in a change in state or activity of a cell (in terms of movement, secretion, enzyme production, gene expression, etc.) as a result of a nerve growth factor stimulus.
Identifier: GO:1990090
Synonyms: cellular response to NGF
Parent terms: is a cellular response to growth factor stimulus; is a response to nerve growth factor
Child terms with annotated genes: nerve growth factor signaling pathway (13); cellular response to brain-derived neurotrophic factor stimulus (18)
